axo-dendritic transport
Xenopus tropicalis, Gene Ontology annotations

The directed movement of organelles or molecules along microtubules in neuron projections.

Identifier: GO:0008088
Parent terms: is a transport along microtubule
Child terms with annotated genes: axonal transport (15); dendritic transport (1)
Aspect: biological process
Evidence codes: IBA biological aspect of ancestor

Genes annotated directly (1):
- spg11 (SPG11, spatacsin vesicle trafficking associated): involved in, IBA

Further genes annotated to more specific terms (16):
- actr10 (actin-related protein 10 homolog)
- ap3b1 (adaptor related protein complex 3 subunit beta 1)
- ap3b2 (adaptor related protein complex 3 subunit beta 2)
- ap3d1 (adaptor related protein complex 3 subunit delta 1)
- arl10b (ADP-ribosylation factor-like 10B)
- arl8a (ARF like GTPase 8A)
- arl8b (ARF like GTPase 8B)
- armc10 (armadillo repeat containing 10)
- bloc1s1 (biogenesis of lysosomal organelles complex 1 subunit 1)
- bloc1s2 (biogenesis of lysosomal organelles complex-1, subunit 2)
- dtnbp1 (dystrobrevin binding protein 1)
- mgarp (mitochondria localized glutamic acid rich protein)
- spast (spastin)
- stau1 (staufen double-stranded RNA binding protein 1)
- sybu (syntabulin)
- tmem108 (transmembrane protein 108)
